# syndromic X-linked intellectual disability Lubs type

Organism: Rattus norvegicus
Source: Alliance of Genome Resources disease annotations
Evidence codes: IEA electronic annotation

A syndromic X-linked intellectual disability characterized by moderate to profound intellectual disability, infantile hypotonia, mild dysmorphic features, poor speech development, autistic features, seizures, progressive spasticity, and recurrent infections in males that has material basis in duplication or triplication of the MECP2 gene on chromosome Xq28.

Associated genes (1):
- Mecp2 (methyl CpG binding protein 2): implicated via orthology, IEA based on MECP2 (Hsa)

Identifier: DOID:0060799
Synonyms: Lubs X-linked mental retardation syndrome; MECP2 duplication syndrome; MRXSL; syndromic X-linked intellectual developmental disorder, Lubs type; syndromic X-linked mental retardation, Lubs type; trisomy Xq28
Parent terms: is a syndromic X-linked intellectual disability; is a chromosomal duplication syndrome; is a gene duplication disease
